Relations of Homo sapiens CDC26 in MSigDB transcription factor motif sets, through Pathway Commons

CDC26 has its expression controlled by E4F1; ELK1; FOXN1.